abnormally localised muscle
Xenopus laevis, Xenbase phenotype annotations

An abnormally localised muscle.

Identifier: XPO:0126405
Synonyms: abnormal position of muscle

Genes whose perturbation gives this phenotype (4):
- bmpr1a.L (bone morphogenetic protein receptor type 1A L homeolog): mRNA injection PMID:12533793
- bmpr1a.S (bone morphogenetic protein receptor type 1A S homeolog): mRNA injection PMID:12533793
- ccdc88c.L (coiled-coil domain containing 88C L homeolog): mRNA injection PMID:16026968
- ccdc88c.S (coiled-coil domain containing 88C S homeolog): mRNA injection PMID:16026968
